Compound: apigenin
Species: Homo sapiens
Database: DSigDB
Evidence: ChEMBL activity

Targets (13):
- HPGD (15-hydroxyprostaglandin dehydrogenase): Potency 31622.8 nM; Potency 3548.1 nM
- SMN1; SMN2: Potency 22387.2 nM; Potency 14125.4 nM
- KDM4E (lysine demethylase 4E): Potency 11220.2 nM
- CYP2C19 (cytochrome P450 family 2 subfamily C member 19): AC50 7943.28 nM; Potency 7943.3 nM
- MAPT (microtubule associated protein tau): Potency 15848.9 nM
- CYP3A4 (cytochrome P450 family 3 subfamily A member 4): AC50 1258.93 nM; Potency 3162.3 nM; Potency 7943.3 nM; Potency 1258.9 nM
- CYBB (cytochrome b-245 beta chain)
- HIF1A (hypoxia inducible factor 1 subunit alpha): Potency 12589.3 nM
- ALDH1A1 (aldehyde dehydrogenase 1 family member A1): Potency 1778.3 nM
- HSD17B10 (hydroxysteroid 17-beta dehydrogenase 10): Potency 398.1 nM
- NPSR1 (neuropeptide S receptor 1): Potency 25118.9 nM
- CYP1A2 (cytochrome P450 family 1 subfamily A member 2): AC50 63.1 nM; AC50 125.89 nM
- ALOX15 (arachidonate 15-lipoxygenase): Potency 5011.9 nM
